Hyperextensible Skin
Homo sapiens, Harmonizome dataset DisGeNET Gene-Phenotype Associations

A condition in which the skin can be stretched beyond normal, and then returns to its initial position. (Human Phenotype Ontology, HP_0000974)

Link: https://www.disgenet.org/browser/0/1/0/C0241074
Set type: phenotype
Association: gene-phenotype associations curated from genetic association studies
Measurement: genetic association by data aggregation from genome-wide association and other genetic association studies

Genes (50):
- ABCC6 (ATP binding cassette subfamily C member 6)
- ADAMTS2 (ADAM metallopeptidase with thrombospondin type 1 motif 2)
- AEBP1 (AE binding protein 1)
- AKT3 (AKT serine/threonine kinase 3)
- ALDH18A1 (aldehyde dehydrogenase 18 family member A1)
- ANTXR1 (ANTXR cell adhesion molecule 1)
- ATP7A (ATPase copper transporting alpha)
- B3GALT6 (beta-1,3-galactosyltransferase 6)
- B4GALT7 (beta-1,4-galactosyltransferase 7)
- BRAF (B-Raf proto-oncogene, serine/threonine kinase)
- C1R (complement C1r)
- C1S (complement C1s)
- CHST14 (carbohydrate sulfotransferase 14)
- COL1A1 (collagen type I alpha 1 chain)
- COL1A2 (collagen type I alpha 2 chain)
- COL5A1 (collagen type V alpha 1 chain)
- COL5A2 (collagen type V alpha 2 chain)
- ENPP1 (ectonucleotide pyrophosphatase/phosphodiesterase 1)
- EXOC6B (exocyst complex component 6B)
- FBN1 (fibrillin 1)
- FGD1 (FYVE, RhoGEF and PH domain containing 1)
- FGF10 (fibroblast growth factor 10)
- FGFR2 (fibroblast growth factor receptor 2)
- FGFR3 (fibroblast growth factor receptor 3)
- FKBP14 (FKBP prolyl isomerase 14)
- FLNA (filamin A)
- GORAB (golgin, RAB6 interacting)
- GRIN2B (glutamate ionotropic receptor NMDA type subunit 2B)
- KRAS (KRas proto-oncogene, GTPase)
- MAP2K1 (mitogen-activated protein kinase kinase 1)
- MAP2K2 (mitogen-activated protein kinase kinase 2)
- MED13L (mediator complex subunit 13L)
- PAX2 (paired box 2)
- PDGFRB (platelet derived growth factor receptor beta)
- PLOD1 (procollagen-lysine,2-oxoglutarate 5-dioxygenase 1)
- PRDM5 (PR/SET domain 5)
- PTPN11 (protein tyrosine phosphatase non-receptor type 11)
- PYCR1 (pyrroline-5-carboxylate reductase 1)
- RAF1 (Raf-1 proto-oncogene, serine/threonine kinase)
- RIN2 (Ras and Rab interactor 2)
- SKI (SKI proto-oncogene)
- SLC26A2 (solute carrier family 26 member 2)
- SLC2A10 (solute carrier family 2 member 10)
- SLC39A13 (solute carrier family 39 member 13)
- SLC7A7 (solute carrier family 7 member 7)
- TNXB (tenascin XB)
- TRPS1 (transcriptional repressor GATA binding 1)
- TWIST2 (twist family bHLH transcription factor 2)
- XYLT2 (xylosyltransferase 2)
- ZNF469 (zinc finger protein 469)
